Set: larval lymph gland hemopoiesis (GO:0035167)
Species: Drosophila melanogaster
Database: FlyEnrichr library GO Biological Process GeneRIF Predicted zscore
Set type: genes predicted for the term from their co-expression with genes already linked to it

Genes (33):
Akap200 Arp3 ball BubR1 CaBP1 Cdc42 chic cpb CycY drk Eb1 egr emb ena Gcn5 Git IntS14 Iswi Klp61F koi ncd Pabp2 pav Pngl Prp19
Rab11 Rae1 scra spi sti thoc5 tsr Vang
